# NOC4

Organism: Saccharomyces cerevisiae
Source: YeastEnrichr library PPI Hubs BioGRID 2018
Set type: interaction partners of the named gene

Genes (275):
ARX1, ASC1, BFR2, BMS1, BMT2, BRX1, BUD21, BUD22, BUL2, CBF5, CDC7, CIC1, CMR1, CMR2, CRM1, CSL4, DBP10, DBP2, DBP3, DBP6, DBP7, DBP8, DBP9, DHR2, DIM1,
DIP2, DIS3, DRS1, EBP2, ECM16, EFG1, EMG1, ENP1, ENP2, ERB1, ESF1, ESF2, FAF1, FAL1, FCF1, FCF2, FPR3, FPR4, FYV7, GAR1, HAS1, HCA4, HEK2, HHT1, HHT2,
HRR25, HSP42, IMP3, IMP4, IPI1, IPI3, JIP5, KRE33, KRI1, KRR1, LCP5, LOC1, LRP1, LSG1, MAK11, MAK16, MAK21, MAK5, MEX67, MLP2, MPP10, MRD1, MRT4, MTR3, MTR4,
NAN1, NHP2, NIP7, NOB1, NOC2, NOC3, NOC4, NOG1, NOG2, NOP1, NOP10, NOP12, NOP13, NOP14, NOP15, NOP16, NOP19, NOP2, NOP4, NOP53, NOP56, NOP58, NOP6, NOP7, NOP8,
NOP9, NSA1, NSA2, NSR1, NUG1, NUP116, PNO1, POP1, POP3, POP4, POP5, POP6, POP7, POP8, PRP43, PUF6, PWP1, PWP2, PXR1, RCL1, REA1, REH1, REX4, RIF1, RIX1,
RIX7, RLP24, RLP7, RMP1, ROK1, RPF1, RPF2, RPL10, RPL11A, RPL12A, RPL13A, RPL14A, RPL15A, RPL16A, RPL17A, RPL18A, RPL19A, RPL1A, RPL20A, RPL21A, RPL22A, RPL23A, RPL24A, RPL25, RPL26A,
RPL27A, RPL28, RPL29, RPL2A, RPL3, RPL30, RPL31A, RPL32, RPL33A, RPL34A, RPL35A, RPL36A, RPL37A, RPL38, RPL39, RPL42A, RPL43A, RPL4A, RPL5, RPL6A, RPL7A, RPL8A, RPL9A, RPP0, RPP1,
RPP1A, RPP2A, RPS0A, RPS10A, RPS11A, RPS12, RPS13, RPS14A, RPS15, RPS17A, RPS17B, RPS18A, RPS19A, RPS1A, RPS2, RPS20, RPS22A, RPS23A, RPS24A, RPS25A, RPS26A, RPS26B, RPS27A, RPS28A, RPS29A,
RPS3, RPS30A, RPS31, RPS4A, RPS4B, RPS5, RPS6A, RPS7A, RPS8A, RPS8B, RPS9A, RRB1, RRP1, RRP12, RRP14, RRP15, RRP17, RRP3, RRP36, RRP4, RRP40, RRP42, RRP43, RRP45, RRP46,
RRP5, RRP6, RRP7, RRP8, RRP9, RRS1, RRT14, SAS10, SGD1, SKI6, SLX9, SMT3, SNM1, SNR10, SNR128, SNR17A, SNR30, SNU13, SOF1, SPB1, SPB4, SSA2, SSB2, SSE1, SSF1,
SSF2, TIF3, TIF6, URB1, URB2, UTP10, UTP11, UTP13, UTP14, UTP15, UTP18, UTP20, UTP21, UTP22, UTP23, UTP25, UTP30, UTP4, UTP5, UTP6, UTP7, UTP8, UTP9, XRN1, YTM1
